Organism: Homo sapiens
Source: Enrichr library CellMarker Augmented 2021
Set type: marker genes of a cell type
Resource: http://biocc.hrbmu.edu.cn/CellMarker/

Genes (98):
- MAGEL2 (MAGE family member L2)
- UNCX (UNC homeobox)
- PCDH8 (protocadherin 8)
- EVX2 (even-skipped homeobox 2)
- BHLHE23 (basic helix-loop-helix family member e23)
- CHAT (choline O-acetyltransferase)
- GPR139 (G protein-coupled receptor 139)
- STMN4 (stathmin 4)
- XKR7 (XK related 7)
- DRD2 (dopamine receptor D2)
- TMEM151B (transmembrane protein 151B)
- STMN2 (stathmin 2)
- SLC5A7 (solute carrier family 5 member 7)
- RIMBP2 (RIMS binding protein 2)
- ELAVL4 (ELAV like RNA binding protein 4)
- KCNB2 (potassium voltage-gated channel subfamily B member 2)
- SLC6A5 (solute carrier family 6 member 5)
- SCRT2 (scratch family transcriptional repressor 2)
- DCX (doublecortin)
- KLHL1 (kelch like family member 1)
- SOX14 (SRY-box transcription factor 14)
- CACNG5 (calcium voltage-gated channel auxiliary subunit gamma 5)
- CNGA3 (cyclic nucleotide gated channel subunit alpha 3)
- BTBD17 (BTB domain containing 17)
- CNTN2 (contactin 2)
- SYT4 (synaptotagmin 4)
- SEMA5B (semaphorin 5B)
- DCC (DCC netrin 1 receptor)
- ARHGAP36 (Rho GTPase activating protein 36)
- POU4F2 (POU class 4 homeobox 2)
- ASCL1 (achaete-scute family bHLH transcription factor 1)
- NCAN (neurocan)
- ST8SIA2 (ST8 alpha-N-acetyl-neuraminide alpha-2,8-sialyltransferase 2)
- ATP2B3 (ATPase plasma membrane Ca2+ transporting 3)
- SLC18A3 (solute carrier family 18 member A3)
- VSTM2A (V-set and transmembrane domain containing 2A)
- TRIM67 (tripartite motif containing 67)
- NEUROG1 (neurogenin 1)
- ISLR2 (immunoglobulin superfamily containing leucine rich repeat 2)
- PAK5 (p21 (RAC1) activated kinase 5)
- CABP2 (calcium binding protein 2)
- P2RX3 (purinergic receptor P2X 3)
- CDK5R2 (cyclin dependent kinase 5 regulatory subunit 2)
- GAP43 (growth associated protein 43)
- NEUROD4 (neuronal differentiation 4)
- HCRTR2 (hypocretin receptor 2)
- SRRM4 (serine/arginine repetitive matrix 4)
- INSM1 (INSM transcriptional repressor 1)
- SPSB4 (splA/ryanodine receptor domain and SOCS box containing 4)
- CHGB (chromogranin B)
- PHOX2B (paired like homeobox 2B)
- ACTL6B (actin like 6B)
- TTBK1 (tau tubulin kinase 1)
- GDAP1L1 (ganglioside induced differentiation associated protein 1 like 1)
- SLC17A8 (solute carrier family 17 member 8)
- SOX1 (SRY-box transcription factor 1)
- ZNF536 (zinc finger protein 536)
- NKAIN4 (sodium/potassium transporting ATPase interacting 4)
- DPYSL5 (dihydropyrimidinase like 5)
- GPR149 (G protein-coupled receptor 149)
- GRIK3 (glutamate ionotropic receptor kainate type subunit 3)
- PHF21B (PHD finger protein 21B)
- PHOX2A (paired like homeobox 2A)
- TRAPPC13P1 (trafficking protein particle complex 13 pseudogene 1)
- ALK (ALK receptor tyrosine kinase)
- SNAP91 (synaptosome associated protein 91)
- CAMKV (CaM kinase like vesicle associated)
- VSX2 (visual system homeobox 2)
- CNTFR (ciliary neurotrophic factor receptor)
- GRIA2 (glutamate ionotropic receptor AMPA type subunit 2)
- LRRTM1 (leucine rich repeat transmembrane neuronal 1)
- KLHDC8A (kelch domain containing 8A)
- INSM2 (INSM transcriptional repressor 2)
- GLRA2 (glycine receptor alpha 2)
- RIIAD1 (regulatory subunit of type II PKA R-subunit domain containing 1)
- DISP3 (dispatched RND transporter family member 3)
- ADCYAP1 (adenylate cyclase activating polypeptide 1)
- ELAVL3 (ELAV like RNA binding protein 3)
- SCG2 (secretogranin II)
- KCNC1 (potassium voltage-gated channel subfamily C member 1)
- SCRT1 (scratch family transcriptional repressor 1)
- KCNIP1 (potassium voltage-gated channel interacting protein 1)
- RGS8 (regulator of G protein signaling 8)
- CELF3 (CUGBP Elav-like family member 3)
- SLC17A6 (solute carrier family 17 member 6)
- NPAS4 (neuronal PAS domain protein 4)
- TMEM196 (transmembrane protein 196)
- NELL1 (neural EGFL like 1)
- NRXN2 (neurexin 2)
- SST (somatostatin)
- MYT1 (myelin transcription factor 1)
- FIMP1 (fertilization-influencing membrane protein 1)
- CHRNA3 (cholinergic receptor nicotinic alpha 3 subunit)
- PRPH (peripherin)
- KIRREL2 (kirre like nephrin family adhesion molecule 2)
- MYCN (MYCN proto-oncogene, bHLH transcription factor)
- CHGA (chromogranin A)
- OLFM3 (olfactomedin 3)

Gene list: Cholinergic neuron:Spinal Cord
